taurine biosynthetic process
Caenorhabditis elegans, Gene Ontology annotations

The chemical reactions and pathways resulting in the formation of taurine (2-aminoethanesulfonic acid), a sulphur-containing amino acid derivative important in the metabolism of fats.

Identifier: GO:0042412
Synonyms: taurine anabolism; taurine biosynthesis; taurine formation; taurine synthesis
Parent terms: is a taurine metabolic process; is a alkanesulfonate biosynthetic process
Aspect: biological process
Evidence codes: IEA electronic annotation

Genes annotated directly (1):
- cdo-1 (Cysteine dioxygenase 1): involved in, IEA
